# glutamate synthase (NADH) activity

Organism: Caenorhabditis elegans
Source: Gene Ontology annotations
Aspect: molecular function
Evidence codes: IBA biological aspect of ancestor; IEA electronic annotation

Catalysis of the reaction: 2 L-glutamate + NAD+ = 2-oxoglutarate + L-glutamine + H+ + NADH.

Genes annotated directly (1):
- W07E11.1 (glutamate synthase (NADH)): enables, IEA; IBA

Identifier: GO:0016040
Parent terms: is a glutamate synthase activity
